WWOX-AS1
Homo sapiens, Enrichr library lncHUB lncRNA Co-Expression

Set type: genes whose expression correlates most with the named gene across public RNA-seq samples
Resource: https://amp.pharm.mssm.edu/lnchub/

Genes (100):
ABHD18, AGO3, AGO4, ANKAR, ANKRD36, ANKRD36B, ANKRD44, ANKRD61, ARID1B, ARL17A, ARL17B, ARRDC5, ATAD2B, ATAD5, ATP8B4, ATXN3, BAZ2B, BDP1, BTBD18, C11orf65, C6orf163, CCDC200, CD160, CNTRL, EBLN2,
FAM186B, GAB3, GAPT, GCNT7, HACD4, HELB, HELZ, HMBOX1, HSH2D, INO80D, ITGA4, KCNRG, KMT2C, LRRC37A, LRRC37A2, MAK, MDM4, MGA, MIS18BP1, MPHOSPH9, N4BP2L2, NAIP, NKTR, NPIPB5, NPIPB6,
NPIPB8, NPIPB9, NUTM2G, OCLM, OGT, PHIP, POU5F2, PROX2, RBM26, RC3H1, RGS18, RPAP2, RSKR, SHPRH, SLC60A2, SMG1, SPATA31G1, SPDYE1, SPDYE16, SPDYE2, SPDYE21, SPDYE2B, SPDYE5, SPDYE6, SPDYE8,
SPDYE9, SPN, SREK1, TAS2R13, TAS2R19, TAS2R30, TAS2R43, TAS2R46, TET2, TMPPE, TNRC6B, TSSK4, TYW5, VPS13C, ZNF141, ZNF169, ZNF207, ZNF26, ZNF460, ZNF506, ZNF66, ZNF782, ZNF808, ZNF81, ZNF852
